# stk25

Organism: Homo sapiens
Source: Harmonizome dataset GeneRIF Biological Term Annotations
Set type: biological term
Association: gene-biological term associations from literature-supported statements describing functions of genes
Measurement: association by literature curation

serine/threonine kinase 25. This gene encodes a member of the germinal centre kinase III (GCK III) subfamily of the sterile 20 superfamily of kinases. The encoded enzyme plays a role in serine-threonine liver kinase B1 (LKB1) signaling pathway to regulate neuronal polarization and morphology of the Golgi apparatus. The protein is translocated from the Golgi apparatus to the nucleus in response to chemical anoxia and plays a role in regulation of cell death. A pseudogene associated with this gene is located on chromosome 18. Multiple alternatively spliced transcript variants have been observed for this gene. [provided by RefSeq, Dec 2012] (NCBI Entrez Gene Database, 10494)

Genes (5):
- CCM2 (CCM2 scaffold protein)
- LRRK2 (leucine rich repeat kinase 2)
- NTRK1 (neurotrophic receptor tyrosine kinase 1)
- PDCD10 (programmed cell death 10)
- STK25 (serine/threonine kinase 25)
